Gene list: 'de novo' posttranslational protein folding (GO:0051084)
Species: Drosophila melanogaster
Database: FlyEnrichr library GO Biological Process 2018
Set type: genes annotated to a Gene Ontology biological process

Genes (21):
CG11267, CG12020, CG2887, CG5001, CG9920, DnaJ-1, Ero1L, HIP, HIP-R, Hsc70-1, Hsc70-2, Hsc70-3, Hsc70-4, Hsc70-5, Hsp68, Hsp70Aa, Hsp70Ab, Hsp70Ba, Hsp70Bb, Hsp70Bbb, Hsp70Bc
